# IFNG

Organism: Homo sapiens
Source: Harmonizome dataset Pathway Commons Protein-Protein Interactions
Set type: interacting protein
Association: protein-protein associations from low-throughput or high-throughput protein-protein interaction data
Measurement: association by data aggregation

interferon, gamma. This gene encodes a member of the type II interferon family. The protein encoded is a soluble cytokine with antiviral, immunoregulatory and anti-tumor properties and is a potent activator of macrophages. Mutations in this gene are associated with aplastic anemia.[provided by RefSeq, Nov 2009] (NCBI Entrez Gene Database, 3458)

Genes (50):
- CALM1 (calmodulin 1)
- CAMK2A (calcium/calmodulin dependent protein kinase II alpha)
- CAMK2B (calcium/calmodulin dependent protein kinase II beta)
- CAMK2D (calcium/calmodulin dependent protein kinase II delta)
- CAMK2G (calcium/calmodulin dependent protein kinase II gamma)
- CBL (Cbl proto-oncogene)
- CSNK1A1 (casein kinase 1 alpha 1)
- FKBP1A (FKBP prolyl isomerase 1A)
- IFNGR1 (interferon gamma receptor 1)
- IFNGR2 (interferon gamma receptor 2)
- JAK1 (Janus kinase 1)
- JAK2 (Janus kinase 2)
- MAP3K1 (mitogen-activated protein kinase kinase kinase 1)
- MAP3K11 (mitogen-activated protein kinase kinase kinase 11)
- MAPK1 (mitogen-activated protein kinase 1)
- MAPK10 (mitogen-activated protein kinase 10)
- MAPK11 (mitogen-activated protein kinase 11)
- MAPK12 (mitogen-activated protein kinase 12)
- MAPK13 (mitogen-activated protein kinase 13)
- MAPK14 (mitogen-activated protein kinase 14)
- MAPK15 (mitogen-activated protein kinase 15)
- MAPK3 (mitogen-activated protein kinase 3)
- MAPK8 (mitogen-activated protein kinase 8)
- MAPK9 (mitogen-activated protein kinase 9)
- NFATC2 (nuclear factor of activated T cells 2)
- NFATC3 (nuclear factor of activated T cells 3)
- NOS3 (nitric oxide synthase 3)
- PDIA3 (protein disulfide isomerase family A member 3)
- PIK3CA (phosphatidylinositol-4,5-bisphosphate 3-kinase catalytic subunit alpha)
- PIK3R1 (phosphoinositide-3-kinase regulatory subunit 1)
- PPP3CB (protein phosphatase 3 catalytic subunit beta)
- PRKCA (protein kinase C alpha)
- PRKCB (protein kinase C beta)
- PRKCD (protein kinase C delta)
- PRKCG (protein kinase C gamma)
- PTGES3 (prostaglandin E synthase 3)
- PTK2 (protein tyrosine kinase 2)
- PTK2B (protein tyrosine kinase 2 beta)
- PTPN1 (protein tyrosine phosphatase non-receptor type 1)
- PTPN11 (protein tyrosine phosphatase non-receptor type 11)
- PTPN6 (protein tyrosine phosphatase non-receptor type 6)
- RASGRP2 (RAS guanyl releasing protein 2)
- SOCS1 (suppressor of cytokine signaling 1)
- SOCS3 (suppressor of cytokine signaling 3)
- SPHK1 (sphingosine kinase 1)
- STAT1 (signal transducer and activator of transcription 1)
- STAT5A (signal transducer and activator of transcription 5A)
- STAT6 (signal transducer and activator of transcription 6)
- TERT (telomerase reverse transcriptase)
- TNF (tumor necrosis factor)

Link: http://www.ncbi.nlm.nih.gov/gene/3458
